STRADA (STE20 related adaptor alpha)
Homo sapiens, KEA3, ARCHS4.coexp library

Content: genes co-expressed with the kinase across public RNA-seq samples

Co-expressed genes (300):
ABCA7, ABCF2, ABTB1, ACAP1, ADAM8, ADCY7, ADGRE3, ADGRE5, ADGRG3, AKNA, ALOX5, ANAPC2, ANKRD13D, AP5B1, APOBR, APPBP2, ARAP1, ARHGAP19, ARHGAP25, ARHGAP30, ARHGAP4, ARHGAP45, ARHGAP9, ARHGEF1, ARHGEF2,
ARRB2, ATG16L2, ATP13A1, ATP2A3, BTK, C5AR1, CABIN1, CALCOCO1, CARMIL2, CBFA2T3, CCDC88B, CD37, CD74, CEACAM3, CFP, CIRBP, CLASRP, CLCN7, CORO1A, CORO7, CPPED1, CPSF7, CSF2RB, CSF3R, CSK,
CSNK1G2, CXCR1, CXCR2, CYBA, CYTH1, CYTH4, DCAF15, DENND3, DENND4B, DGKZ, DOCK2, DOCK8, DOK3, DPEP2, DPP7, DUX4L18, EFHD2, EHBP1L1, EML3, EVI2B, EVL, FAM157A, FAM193B, FAM53B, FAM78A,
FBRS, FCGR3B, FES, FFAR2, FGD3, FGR, FLOT2, FMNL1, FPR1, FPR2, FRAT1, FRAT2, FUT7, GCA, GGA3, GIGYF1, GLT1D1, GMIP, GNAI2, GNB2, GPR179, GPSM3, GRK2, GRK6, HAPLN4,
HCG27, HCK, HCLS1, HDAC10, HDAC7, HK3, HLA-A, HLA-B, HLA-C, HLA-E, HSH2D, ICAM3, IFITM2, IL16, IL17RA, IMPDH1, INPP5D, IQSEC1, IRF5, ITGAL, ITGB2, JAML, KCNAB2, KLF13, KMT2B,
LAPTM5, LCP1, LDB1, LENG8, LFNG, LGALS9, LILRA1, LILRA2, LILRB2, LILRB3, LIMD2, LRCH4, LRRC25, LSP1, LYN, MACROH2A1, MAN2B1, MAN2C1, MAP3K11, MAP3K3, MAP4K1, MAPK8IP3, MBOAT7, MED25, MGRN1,
MICAL1, MLLT6, MMP25, MNDA, MOB3A, MRTFA, MYO1F, MYO1G, MYO9B, NADK, NAGK, NBEAL2, NCF1, NCF1B, NCF1C, NCF2, NCF4, NFAM1, NFE2, NISCH, NLRC4, NRROS, OGFR, OPRL1, OR1H1P,
OR1P1, OR5J2, OSCAR, P2RY13, PACS1, PARP10, PARVG, PBX2, PHOSPHO1, PIK3CD, PILRA, PKN1, PLCB2, PLEKHO2, PPM1M, PPP1R12C, PPP1R18, PPP1R9B, PPP6R1, PRAM1, PREX1, PRKCD, PROK2, PRR14, PSD4,
PSTPIP1, PTAFR, PTK2B, PTPN6, R3HDM4, RAC2, RAPGEF1, RARA, RASAL3, RASGRP2, RASGRP4, RASSF2, RCSD1, RGS14, RGS19, RHOBTB2, RHOG, RIN3, RIPOR2, RNF166, RNF44, RNFT1, RPS6KA1, S1PR4, SAP25,
SASH3, SBNO2, SECTM1, SELL, SEMA4A, SEMA4D, SETD1B, SF1, SH3BP1, SHKBP1, SIGLEC14, SIGLEC5, SIPA1, SIRPA, SIRPB1, SIRPB2, SLC12A9, SLC2A3P1, SMAP2, SNRNP70, SPI1, SPINT3, SSH2, STAT5B, STAT6,
STK10, SUN2, SYK, TAF1C, TBC1D10C, TBXAS1, TCIRG1, TEP1, TEPSIN, TFEB, TGFB1, THEMIS2, TLR8, TMC6, TMC8, TMEM259, TNFRSF10C, TNFRSF14, TNFRSF1B, TNK2, TRABD, TRANK1, TRPC4AP, TSC22D4, TSPAN32,
TTLL4, TXNIP, TYK2, TYROBP, UBA7, ULK1, UNC13D, UNC93B1, USF2, USP20, VASP, VNN2, VPS9D1, WAS, WDTC1, WIPF1, XAB2, XPO6, YPEL3, ZC3H3, ZDHHC18, ZNF467, ZNF512B, ZNF865, ZYX
